GOCC_PRERIBOSOME_LARGE_SUBUNIT_PRECURSOR
Homo sapiens, MSigDB 2026.2.Hs, GO cellular component

preribosome, large subunit precursor

Exact source: GO:0030687

Members (17):
- BOP1 (BOP1 ribosomal biogenesis factor)
- CASP8 (caspase 8)
- DDX54 (DEAD-box helicase 54)
- EBNA1BP2 (EBNA1 binding protein 2)
- FTSJ3 (FtsJ RNA 2'-O-methyltransferase 3)
- MAK16 (MAK16 homolog)
- MRTO4 (MRT4 homolog, ribosome maturation factor)
- NIP7 (nucleolar pre-rRNA processing protein NIP7)
- NOC2L (NOC2 like nucleolar associated transcriptional repressor)
- NSA2 (NSA2 ribosome biogenesis factor)
- PES1 (pescadillo ribosomal biogenesis factor 1)
- PPAN (peter pan homolog)
- RPF1 (ribosome production factor 1 homolog)
- RRS1 (regulator of ribosome synthesis 1)
- WDR12 (WD repeat domain 12)
- WDR74 (WD repeat domain 74)
- ZNF622 (zinc finger protein 622)
